Disease: Cataract, Central Saccular, With Sutural Opacities
Species: Homo sapiens
Database: DisGeNET, curated associations
UMLS: C1854021
Class: Disease or Syndrome

Associated genes (6):
- CRYBA1 (crystallin beta A1): score 0.30; ORPHANET; 1 papers
- CRYBB2 (crystallin beta B2): score 0.30; ORPHANET; 1 papers
- CRYGS (crystallin gamma S): score 0.30; ORPHANET; 2 papers
- GJA8 (gap junction protein alpha 8): score 0.30; ORPHANET; 1 papers
- MIP (major intrinsic protein of lens fiber): score 0.30; ORPHANET; 2 papers
- BFSP2 (beaded filament structural protein 2): score 0.30; ORPHANET; 1 papers
